Organism: Rattus norvegicus
Source: Rat Genome Database disease ontology annotations
Evidence codes: ISO sequence orthology

Genes annotated directly (3):
- Lars1 (leucyl-tRNA synthetase 1): ISO from ClinVar PMID:25051973
- Nbas (NBAS subunit of NRZ tethering complex): ISO from ClinVar PMID:16199547
- Trmu (tRNA mitochondrial 2-thiouridylase): ISO from OMIM; ISO from ClinVar PMID:16199547

Disease: transient infantile liver failure
A liver disease that is characterized by elevated liver enzymes, jaundice, vomiting, coagulopathy, and hyperbilirubinemia, and the presence of increased serum lactate and that has material basis in homozygous or compound heterozygous mutation in the TRMU gene, which is involved in mitochondrial protein translation, on chromosome 22q13.
Identifier: DOID:0080778
Synonyms: ACUTE INFANTILE LIVER FAILURE DUE TO SYNTHESIS DEFECT OF MTDNA-ENCODED PROTEINS; LFIT
Parent terms: is a autosomal recessive disease; is a Acute Liver Failure
